Compounds and their targets, Probes & Drugs
Organism: Homo sapiens

PD227716: POLB (biochemical pActivity 4.0)
PD232102: POLB (biochemical pActivity 4.0)
IRF1-IN-2: POLB (biochemical pActivity 4.0); ALDH1A1 (biochemical pActivity 4.6)
WAY-601116: POLB (biochemical pActivity 4.0); FTL (biochemical pActivity 4.6); NS1 (biochemical pActivity 5.0)
PD233968: POLB (biochemical pActivity 4.0); KMT2A (biochemical pActivity 4.75); MEN1 (biochemical pActivity 4.75)
PD227186: POLB (biochemical pActivity 4.0); NS1 (biochemical pActivity 4.7)
NSC1620: POLB (biochemical pActivity 4.0); RORC (biochemical pActivity 4.9)
PD233381: POLB (biochemical pActivity 4.0); TP53 (biochemical pActivity 8.0)
EVERNIC ACID: POLB (biochemical pActivity 4.05)
MMV665929: POLB (biochemical pActivity 4.05)
WAY-301158: POLB (biochemical pActivity 4.05)
WAY-663009: POLB (biochemical pActivity 4.05)
WAY-325401: POLB (biochemical pActivity 4.05)
Tiazotic acid: POLB (biochemical pActivity 4.05)
PD226215: POLB (biochemical pActivity 4.05)
PD226511: POLB (biochemical pActivity 4.05)
PD227059: POLB (biochemical pActivity 4.05)
PD227729: POLB (biochemical pActivity 4.05)
PD228389: POLB (biochemical pActivity 4.05)
PD228912: POLB (biochemical pActivity 4.05)
PD228936: POLB (biochemical pActivity 4.05)
PD229650: POLB (biochemical pActivity 4.05)
PD230929: POLB (biochemical pActivity 4.05)
PD231945: POLB (biochemical pActivity 4.05)
PD232231: POLB (biochemical pActivity 4.05)
PD232551: POLB (biochemical pActivity 4.05)
PD233913: POLB (biochemical pActivity 4.05)
WAY-657584: POLB (biochemical pActivity 4.05); ALOX15 (biochemical pActivity 4.8); NR4A1 (biochemical pActivity 4.62)
PD225600: POLB (biochemical pActivity 4.05); AMPC (biochemical pActivity 4.5); MAPT (biochemical pActivity 4.6)
WAY-616088: POLB (biochemical pActivity 4.05); AMPC (biochemical pActivity 5.55)
PD226219: POLB (biochemical pActivity 4.05); GAA (biochemical pActivity 5.1)
PD230692: POLB (biochemical pActivity 4.05); HPGD (biochemical pActivity 5.4)
WAY-635767: POLB (biochemical pActivity 4.05); HTT (biochemical pActivity 4.45)
PD229928: POLB (biochemical pActivity 4.05); KMT2A (biochemical pActivity 4.65); MEN1 (biochemical pActivity 4.65)
ML317: POLB (biochemical pActivity 4.05); KMT2A (biochemical pActivity 5.4); MEN1 (biochemical pActivity 5.4)
ML359 Analog: POLB (biochemical pActivity 4.05); KMT2A (biochemical pActivity 5.4); MEN1 (biochemical pActivity 5.4)
PD230018: POLB (biochemical pActivity 4.05); LMNA (biochemical pActivity 4.45); TP53 (biochemical pActivity 5.0)
WAY-303905: POLB (biochemical pActivity 4.05); MAPK1 (biochemical pActivity 4.6); HTT (biochemical pActivity 5.3)
PD230238: POLB (biochemical pActivity 4.05); MAPT (biochemical pActivity 4.5)
PD226840: POLB (biochemical pActivity 4.05); MAPT (biochemical pActivity 4.85)
